Organism: Homo sapiens
Source: Harmonizome dataset PFOCR Pathway Figure Associations 2023
Set type: pathway

Genes (16):
APC, ATM, BAD, BAX, BID, CP, GRP, JUN, MAX, MDM2, MME, NES, NF1, RBL1, SMAD4, SUFU

Set: PMC3027158__F7
Biological network of genes linked to the canonical pathway "molecular mechanisms of cancer" that were hypomethylated (fold change >1.5) in zebrafish hepatocellular carcinoma compared to healthy liver (Pathway Figure Optical Character Recognition, )
Study: PMC3027158
Link: https://pfocr.wikipathways.org/figures/PMC3027158__F7.html
